Organism: Xenopus tropicalis
Source: Gene Ontology annotations
Aspect: molecular function
Evidence codes: ISS sequence or structural similarity

Genes annotated directly (1):
- cnot7 (CCR4-NOT transcription complex subunit 7): enables, ISS

Further genes annotated to more specific terms (22):
- cnot6l (CCR4-NOT transcription complex subunit 6-like)
- cnot8 (CCR4-NOT transcription complex subunit 8)
- cpsf3 (cleavage and polyadenylation specific factor 3)
- dis3 (DIS3 homolog, exosome endoribonuclease and 3'-5' exoribonuclease)
- dis3l (DIS3 like exosome 3'-5' exoribonuclease)
- dis3l2 (DIS3 like 3'-5' exoribonuclease 2)
- eri1 (exoribonuclease 1)
- eri2 (ERI1 exoribonuclease family member 2)
- eri3 (ERI1 exoribonuclease family member 3)
- exd2
- exosc10 (exosome component 10)
- isg20l2
- noct (nocturnin)
- pan2 (poly(A) specific ribonuclease subunit PAN2)
- parn (poly(A)-specific ribonuclease)
- pld3 (phospholipase D family member 3)
- pnpt1 (polyribonucleotide nucleotidyltransferase 1)
- rexo2
- toe1
- usb1 (U6 snRNA biogenesis phosphodiesterase 1)
- xrn1 (5'-3' exoribonuclease 1)
- xrn2 (5'-3' exoribonuclease)

GO term: RNA exonuclease activity
Catalysis of the sequential cleavage of mononucleotides from a free 5' or 3' terminus of an RNA molecule.
Identifier: GO:0004532
Synonyms: exoribonuclease activity
Parent terms: is a exonuclease activity; is a RNA nuclease activity
Child terms with annotated genes: RNA exonuclease activity, producing 5'-phosphomonoesters (23)
